Sp1
Mus musculus, miEAA, TransmiR Transcription factors precursor

microRNAs (242):
mmu-mir-2861, mmu-mir-7669, mmu-mir-7054, mmu-mir-6898, mmu-mir-3067, mmu-mir-8106, mmu-mir-12202, mmu-mir-7225, mmu-mir-7021, mmu-mir-6359, mmu-mir-103-1, mmu-mir-7652, mmu-mir-7020, mmu-mir-6402, mmu-mir-331, mmu-mir-3535, mmu-mir-6970, mmu-mir-7068, mmu-mir-6966, mmu-mir-6968, mmu-mir-3960, mmu-mir-302b, mmu-mir-6952, mmu-mir-6899, mmu-mir-706,
mmu-mir-6988, mmu-mir-30c-1, mmu-mir-6911, mmu-mir-8116, mmu-mir-146b, mmu-mir-7038, mmu-mir-1894, mmu-mir-1982, mmu-mir-676, mmu-mir-302a, mmu-mir-761, mmu-mir-7049, mmu-mir-3101, mmu-mir-1955, mmu-mir-5621, mmu-mir-7073, mmu-mir-6921, mmu-mir-7667, mmu-mir-7046, mmu-mir-6394, mmu-mir-3057, mmu-mir-7237, mmu-mir-7041, mmu-mir-3069, mmu-mir-6957,
mmu-mir-8110, mmu-mir-7227, mmu-mir-7089, mmu-mir-7024, mmu-mir-7036b, mmu-mir-193a, mmu-mir-345, mmu-mir-7235, mmu-mir-7079, mmu-mir-6916, mmu-mir-6971, mmu-mir-5620, mmu-mir-5100, mmu-mir-1956, mmu-mir-6922, mmu-mir-93, mmu-mir-7116, mmu-mir-6967-1, mmu-mir-1291, mmu-mir-7650, mmu-mir-688, mmu-mir-5622, mmu-mir-7219, mmu-mir-12193, mmu-mir-6907,
mmu-mir-6987, mmu-mir-8102, mmu-mir-6769b, mmu-mir-101c, mmu-mir-3084-1, mmu-mir-7081, mmu-mir-7672, mmu-mir-343, mmu-mir-3104, mmu-mir-6913, mmu-mir-302c, mmu-mir-22, mmu-mir-12192, mmu-mir-12191, mmu-mir-7061, mmu-mir-1970b, mmu-mir-6905, mmu-mir-130a, mmu-mir-103-2, mmu-mir-8094, mmu-mir-7052, mmu-mir-3091, mmu-mir-3572, mmu-mir-7042, mmu-mir-6541,
mmu-mir-339, mmu-mir-32, mmu-mir-3094, mmu-mir-698, mmu-mir-7074, mmu-mir-6516, mmu-mir-7027, mmu-mir-6975, mmu-mir-1249, mmu-mir-704, mmu-mir-367, mmu-mir-7067, mmu-mir-6965, mmu-mir-6910, mmu-mir-505, mmu-mir-1945, mmu-mir-7019, mmu-mir-1938, mmu-mir-5113, mmu-mir-8098, mmu-mir-7651, mmu-mir-6946, mmu-mir-5125, mmu-mir-1964, mmu-mir-3092,
mmu-mir-6956, mmu-mir-7084, mmu-mir-3063, mmu-mir-7075, mmu-mir-3089, mmu-mir-5133, mmu-mir-484, mmu-mir-6930, mmu-mir-7048, mmu-mir-33, mmu-mir-5616, mmu-mir-3076, mmu-mir-1893, mmu-mir-8111, mmu-mir-5121, mmu-mir-3473d, mmu-mir-6955, mmu-mir-5627, mmu-mir-101b, mmu-mir-7087, mmu-mir-7a-1, mmu-mir-185, mmu-mir-6967-2, mmu-mir-6960, mmu-mir-6976,
mmu-mir-695, mmu-mir-935, mmu-mir-5104b, mmu-mir-6984, mmu-mir-106b, mmu-mir-6418, mmu-mir-7119, mmu-mir-7647, mmu-mir-7082, mmu-mir-6943, mmu-mir-1960, mmu-mir-26b, mmu-mir-7682, mmu-mir-709, mmu-mir-6992, mmu-mir-7648, mmu-mir-12188, mmu-mir-5122, mmu-mir-708, mmu-mir-8114, mmu-mir-451a, mmu-mir-3971, mmu-mir-6951, mmu-mir-677, mmu-mir-6986,
mmu-mir-6912, mmu-mir-6902, mmu-mir-128-1, mmu-mir-6236, mmu-mir-6403, mmu-mir-8101, mmu-mir-7687, mmu-mir-6964, mmu-mir-8093, mmu-mir-6998, mmu-mir-6954, mmu-mir-1958, mmu-mir-497b, mmu-mir-1950, mmu-mir-6931, mmu-mir-186, mmu-mir-207, mmu-mir-3083b, mmu-mir-8107, mmu-mir-6959, mmu-mir-3075, mmu-mir-6371, mmu-mir-7677, mmu-mir-7090, mmu-mir-12185,
mmu-mir-6979, mmu-mir-301a, mmu-mir-3098, mmu-mir-30e, mmu-mir-302d, mmu-mir-5114, mmu-mir-7031, mmu-mir-6904, mmu-mir-25, mmu-mir-1933, mmu-mir-7661, mmu-mir-6900, mmu-mir-7055, mmu-mir-7069, mmu-mir-3077, mmu-mir-7017, mmu-mir-697, mmu-mir-7008, mmu-mir-6345, mmu-mir-148b, mmu-mir-1192, mmu-mir-7674, mmu-mir-9769, mmu-mir-1271, mmu-mir-3569,
mmu-mir-5134, mmu-mir-144, mmu-mir-1898, mmu-mir-210, mmu-mir-664, mmu-mir-7060, mmu-mir-5131, mmu-mir-5136, mmu-mir-7051, mmu-mir-744, mmu-mir-30d, mmu-mir-6347, mmu-mir-877, mmu-mir-7037, mmu-mir-7026, mmu-mir-28c, mmu-mir-1967
